Organism: Homo sapiens
Source: DisGeNET, all sources
Class: Congenital Abnormality

Score below 0.1, mostly text-mined (9):
- ZBTB18 (zinc finger and BTB domain containing 18)
- CSF2 (colony stimulating factor 2)
- LAMC2 (laminin subunit gamma 2)
- MEF2C (myocyte enhancer factor 2C)
- CEP170 (centrosomal protein 170)
- AKT3 (AKT serine/threonine kinase 3)
- PART1 (prostate androgen-regulated transcript 1)
- ZBTB20 (zinc finger and BTB domain containing 20)
- ARID1B (AT-rich interaction domain 1B)

Disease: Congenital malformation of corpus callosum
UMLS: C0431366
